Gene list: SHC-mediated cascade:FGFR3
Species: Homo sapiens
Database: Harmonizome dataset Reactome Pathways 2024
Link: https://reactome.org/PathwayBrowser/#/R-HSA-5654704
Set type: pathway
Association: protein-pathway associations from curated pathways
Measurement: association by literature curation

Genes (18):
SHC1, HRAS, FGF1, FGF23, FGF18, FGF5, FGF17, FGF20, KRAS, FGF8, FGF4, SOS1, GRB2, FGF9, FGF2, FGFR3, FGF16, NRAS
